Organism: Homo sapiens
Source: DisGeNET, all sources
Class: Disease or Syndrome

Score 0.3 or more (2):
TLR5 IFNG

Score 0.1 to 0.3 (2):
TNFRSF1A, TNFRSF1B

Score below 0.1, mostly text-mined (17):
- MIP (major intrinsic protein of lens fiber)
- MYD88 (MYD88 innate immune signal transduction adaptor)
- TLR2 (toll like receptor 2)
- TLR4 (toll like receptor 4)
- CASP1 (caspase 1)
- CRP (C-reactive protein)
- NAIP (NLR family apoptosis inhibitory protein)
- NFE2 (nuclear factor, erythroid 2)
- POMC (proopiomelanocortin)
- PSMC5 (proteasome 26S subunit, ATPase 5)
- SKP2 (S-phase kinase associated protein 2)
- TLR1 (toll like receptor 1)
- TLR6 (toll like receptor 6)
- TOLLIP (toll interacting protein)
- NTAN1 (N-terminal asparagine amidase)
- STING1 (stimulator of interferon response cGAMP interactor 1)
- MIR125A (microRNA 125a)

Disease: Legionnaires' Disease
UMLS: C0023241
